# response to copper ion

Organism: Sus scrofa
Source: Gene Ontology annotations
Aspect: biological process
Evidence codes: IEA electronic annotation; ISS sequence or structural similarity

Any process that results in a change in state or activity of a cell or an organism (in terms of movement, secretion, enzyme production, gene expression, etc.) as a result of a copper ion stimulus.

Genes annotated directly (3):
- LOXL2 (lysyl oxidase like 2): involved in, IEA
- IL1A (interleukin 1 alpha): involved in, ISS; IEA
- ATP7B (ATPase copper transporting beta): involved in, IEA

Further genes annotated to more specific terms (17):
AQP1 PRND MT1C AQP2 A0A287AI89 SNCA MT3 MT1A MT1F MT4 MT1D MT1E DAXX HSF1 MT2B MT-2B LOC102166944

Identifier: GO:0046688
Synonyms: response to copper
Parent terms: is a response to metal ion
Child terms with annotated genes: cellular response to copper ion (18); stress response to copper ion (12)
